Organism: Homo sapiens
Source: DGIdb

Targets (15):
- TUBA1A (tubulin alpha 1a): modulator; ChEMBL
- TUBA1B (tubulin alpha 1b): modulator; ChEMBL
- TUBA1C (tubulin alpha 1c): modulator; ChEMBL
- TUBA3C (tubulin alpha 3c): modulator; ChEMBL
- TUBA3E (tubulin alpha 3e): modulator; ChEMBL
- TUBA4A (tubulin alpha 4a): modulator; ChEMBL
- TUBB (tubulin beta class I): modulator; ChEMBL
- TUBB1 (tubulin beta 1 class VI): modulator; ChEMBL
- TUBB2A (tubulin beta 2A class IIa): modulator; ChEMBL
- TUBB2B (tubulin beta 2B class IIb): modulator; ChEMBL
- TUBB3 (tubulin beta 3 class III): modulator; ChEMBL
- TUBB4A (tubulin beta 4A class IVa): modulator; ChEMBL
- TUBB4B (tubulin beta 4B class IVb): modulator; ChEMBL
- TUBB6 (tubulin beta 6 class V): modulator; ChEMBL
- TUBB8 (tubulin beta 8 class VIII): modulator; ChEMBL

Compound: KOS-1584
